Organism: Homo sapiens
Source: Enrichr library Rummagene transcription factors
Set type: gene sets mined from supplementary tables of open-access papers
Resource: https://rummagene.com/

Genes (46):
LRIT1, MROH5, MED12, IQCN, KCNU1, KRT19, MTA2, MEGF8, MAP2, HMCN1, KRT79, KCNH2, BICRAL, KCNT1, KDR, KCNQ2, JAK2, KIF2B, IDH1, LNX1, LRBA, KDM6A, LRP1B, KIT, KANSL1,
KMT2C, MAGI2, KCNK13, MAP1B, KSR2, IDH2, LRRC4, KRAS, MUC16, HNRNPK, KDM3B, JAK3, KCNA4, JAK1, HYDIN, ILDR1, MUC5B, MEFV, ITPR3, IKZF4, MTUS2

Set: PMC5313641-CAM4-6-349-s001.docx-0-HIVEP1 HIVEP1
Study: PMC5313641
